# GOBP_POSITIVE_REGULATION_OF_NEURON_MIGRATION

Organism: Homo sapiens
Source: MSigDB 2026.2.Hs, GO biological process

positive regulation of neuron migration

Members (17):
ADAT2 ARHGEF2 DAB2IP FLNA KIF20B MDK NIPBL NSMF PLAA RAPGEF2 RELN SEMA6A SHTN1 SRGAP2C TBC1D24 WDR62 ZNF609

Exact source: GO:2001224
